GO term: regulation of urine volume
Species: Macaca mulatta
Database: Gene Ontology annotations
Description: Any process that modulates the amount of urine excreted from the body over a unit of time.
Identifier: GO:0035809
Synonyms: regulation of urinary volume; regulation of urine flow
Parent terms: is a renal system process; is a regulation of body fluid levels
Child terms with annotated genes: positive regulation of urine volume (3)
Aspect: biological process
Evidence codes: IBA biological aspect of ancestor; IEA electronic annotation

Genes annotated directly (4):
- ADM (adrenomedullin): involved in, IBA; IEA
- ADM5 (adrenomedullin 5 (putative)): involved in, IBA
- ADM2 (adrenomedullin 2): involved in, IBA
- TRPV5 (transient receptor potential cation channel subfamily V member 5): involved in, IEA

Further genes annotated to more specific terms (3):
- HAS2 (hyaluronan synthase 2)
- INPP5K (inositol polyphosphate-5-phosphatase K)
- HYAL2 (hyaluronidase 2)
